# PMC6550088 F2

Organism: Homo sapiens
Source: Enrichr library PFOCR Pathways 2023
Set type: genes read from a pathway figure of a published paper
Resource: https://pfocr.wikipathways.org/

Genes (34):
ILK, MAP2K1, SHE, LDHA, VASP, RAP1A, RAC2, ELOB, CUL2, PGK1, ENO1, PTK2, MAFK, MYL12A, TH, GAPDH, TIMP1, SON, DOCK1, ENO1B, MAPK3, MYL12B, GAPDH-PS15, PTEN, LAMB1,
FLNA, PPP1CA, ITGA6, TNC, BAD, VCL, ZYX, AR, CDC42

Study: PMC6550088
